Organism: Schizosaccharomyces pombe
Source: Gene Ontology annotations
Aspect: biological process
Evidence codes: IBA biological aspect of ancestor; IEA electronic annotation; IEP expression pattern; IGI genetic interaction

Genes annotated directly (5):
- nbs1 (Mre11 complex BRCT domain subunit Nbs1): involved in, IGI with taz1, trt1 PMID:18160711
- rad50 (DNA repair protein Rad50): involved in, IGI with taz1, trt1 PMID:18160711; IBA; IEA
- rad52 (DNA recombination mediator Rad52 (previously Rad22)): involved in, IGI with taz1, trt1 PMID:18160711
- tlh1 (RecQ type DNA helicase): involved in, IEP PMID:15591066
- tlh2 (RecQ type DNA helicase Tlh1): involved in, IEP PMID:15591066

GO term: telomere maintenance via recombination
Any recombinational process that contributes to the maintenance of proper telomeric length.
Identifier: GO:0000722
Parent terms: is a telomere maintenance; is a mitotic recombination
